Hippocampal granule precursor cell, Brain
Mus musculus, CellMarker 2.0

Papers: Scalable analysis of cell-type composition from single-cell transcriptomics using deep recurrent learning. Nature methods 2019 (PMID 30886411)
Tissue: Brain
Condition: normal

Marker genes (2):
- Nrp2 (neuropilin 2): experiment (PMID 30886411)
- Prox1 (prospero homeobox 1): experiment (PMID 30886411)
